# Middle Cerebral Artery Thrombosis

Organism: Homo sapiens
Source: DisGeNET, curated associations
Class: Disease or Syndrome

Associated genes (34):
- ADORA1 (adenosine A1 receptor): score 0.30; CTD; 1 papers
- ALOX5 (arachidonate 5-lipoxygenase): score 0.30; CTD; 1 papers
- ATF3 (activating transcription factor 3): score 0.30; CTD; 1 papers
- C3 (complement C3): score 0.30; CTD; 1 papers
- SERPINH1 (serpin family H member 1): score 0.30; CTD; 1 papers
- EDN1 (endothelin 1): score 0.30; CTD; 1 papers
- FOS (Fos proto-oncogene, AP-1 transcription factor subunit): score 0.30; CTD; 1 papers
- GABRA6 (gamma-aminobutyric acid type A receptor subunit alpha6): score 0.30; CTD; 1 papers
- CXCL2 (C-X-C motif chemokine ligand 2): score 0.30; CTD; 1 papers
- HSPD1 (heat shock protein family D (Hsp60) member 1): score 0.30; CTD; 1 papers
- ICAM1 (intercellular adhesion molecule 1): score 0.30; CTD; 1 papers
- IGF1 (insulin like growth factor 1): score 0.30; CTD; 1 papers
- IL1B (interleukin 1 beta): score 0.30; CTD; 1 papers
- IL6 (interleukin 6): score 0.30; CTD; 3 papers
- IL6ST (interleukin 6 cytokine family signal transducer): score 0.30; CTD; 1 papers
- CXCR2 (C-X-C motif chemokine receptor 2): score 0.30; CTD; 1 papers
- IL11 (interleukin 11): score 0.30; CTD; 1 papers
- JUNB (JunB proto-oncogene, AP-1 transcription factor subunit): score 0.30; CTD; 1 papers
- MMP9 (matrix metallopeptidase 9): score 0.30; CTD; 1 papers
- NGF (nerve growth factor): score 0.30; CTD; 1 papers
- PLAT (plasminogen activator, tissue type): score 0.30; CTD; 4 papers
- PLAU (plasminogen activator, urokinase): score 0.30; CTD; 3 papers
- PLD1 (phospholipase D1): score 0.30; CTD; 1 papers
- S100A5 (S100 calcium binding protein A5): score 0.30; CTD; 1 papers
- CCL2 (C-C motif chemokine ligand 2): score 0.30; CTD; 3 papers
- CCL7 (C-C motif chemokine ligand 7): score 0.30; CTD; 1 papers
- SOD2 (superoxide dismutase 2): score 0.30; CTD; 1 papers
- STAT3 (signal transducer and activator of transcription 3): score 0.30; CTD; 1 papers
- TNFAIP6 (TNF alpha induced protein 6): score 0.30; CTD; 1 papers
- XDH (xanthine dehydrogenase): score 0.30; CTD; 1 papers
- FGF21 (fibroblast growth factor 21): score 0.30; CTD; 1 papers
- IL22 (interleukin 22): score 0.30; CTD; 1 papers
- SMOX (spermine oxidase): score 0.30; CTD; 1 papers
- SPHK2 (sphingosine kinase 2): score 0.30; CTD; 1 papers

UMLS: C0740376
